chr4 157236346 157236854
Rattus norvegicus, miEAA, miRBase Cluster precursor

microRNAs (3):
rno-mir-141, rno-mir-200c, rno-mir-3575
